Transcription factor: E2F2 (E2F transcription factor 2)
Species: Homo sapiens
Database: ChEA3 tissue library, cervix
Content: genes co-expressed with the factor in samples of this tissue

Co-expressed genes (300):
RDH13, TRAIP, GSTT1, PASK, DBF4B, TRIM65, CLCN2, QPCTL, MRI1, POMT2, UBAP1L, TYSND1, GSE1, PLA2G6, CCDC142, PFAS, WDR59, QTRT1, SMYD4, GGA1, RCCD1, BLTP3A, RNF207, MRPS25, SLC29A2,
GATD1, MOV10, CCDC57, NUP85, WDR62, ENOSF1, NCKAP5L, FANCA, DHODH, ESRP2, CATSPER2, TOP3B, PANK4, SLC7A6, PLCXD1, PLPP2, MZF1, TKFC, MAN2A2, TAMM41, DPH1, RECQL5, PTCD2, NUP210, SLC27A5,
PPP1R3E, ASB3, NEDD4, CAD, ALDH7A1, ZNF8, BBS1, MTMR9LP, FLVCR1, PRDM15, HEMK1, TMEM80, FBF1, GSG1, DDX39B, NOP56, POTEI, ZNF783, TMEM44, RAD51D, PDE3B, ARHGAP39, DPH7, PEX26, SS18L1,
PHF12, ASTN2, RBSN, RTL10, RP11-552F3.12, SH3GLB2, NPHP4, CLCC1, POLR3E, BRSK2, MTFR1L, PRR5, HTN1, LBHD1, SPG7, MSH5, FAM193B, MLXIP, KCNK5, ESPL1, TMUB2, RNF215, ATP9B, SRCIN1, CASP2,
CLN3, WDPCP, GDPD1, CYSLTR1, DFFA, ILF3, L2HGDH, MAU2, PNPLA3, ZNF346, SLC35H1, NISCH, PPARGC1B, ABCC10, KPNA5, CFAP54, HOXC8, RBM33, ATXN2, ANKS3, MYO19, BRF1, DHRS11, TRMU, SLC25A29,
C2CD2L, FBXO46, ZYG11A, SLC1A4, LCN12, ZFYVE27, NOM1, ACBD4, COG1, ECHDC2, IVD, SYT17, XPO5, LRRTM4, CYB561A3, MLLT6, FBXO44, DDX11, NIBAN3, LRP5L, RP11-823P9.3, ATG16L2, ZCCHC8, OGFOD3, CAMKK1,
TBC1D24, CNNM3, ATP11A, DHX30, SALL4, HINFP, DDX12P, SETD5, RP11-455G16.1, KIF18B, HDHD5, ACAD9, SFXN2, SLC46A1, SMUG1, TOP3A, ZNF446, SLC2A11, FAM227A, ADAMTS13, HOXC6, TYW5, ST3GAL2, AC093838.4, SF3B3,
SGSH, ZBTB40, WASH2P, ZNF250, ODF2L, PCDHA4, GLB1L2, SLC5A6, RIMKLA, NR2C2, NECAB3, L3MBTL1, CAMK2G, WDR55, TICRR, RAD54L, S100PBP, RAB17, SRP72P2, TSEN54, WASH6P, P4HTM, ZNF692, ADGB, PILRB,
PARP15, ZNRF3, FBXO17, METTL3, POLE, TERT, OBSCN, FAM241A, CCNL2, CUL9, SHISA9, CCDC157, ZFYVE26, TMEM41B, TRIM66, C4orf36, SLC43A1, NPLOC4, KIAA1328, NBR2, RASSF1, SUGP2, NUP42, LPCAT4, SULT1B1,
BORCS8, ZNF276, RP11-22B23.1, SESN2, GCN1, NAA40, KCNC4, LRP2, PIF1, ING5, ARHGEF39, AKAP5, TMEM45A, NEIL1, CLBA1, CHRND, COQ6, TAF6L, HERC2P8, ZNF589, MPP3, ATP6V0A2, TBCD, MTG1, COQ8B,
SMPD4, HERC2P5, DBNDD1, SLC22A5, SRSF2, ABCA3, HOXC11, ZNF274, CDK10, DELE1, CARS1, CELF1, KCNAB3, GOLGA2P5, ACADVL, PSMG4, GOLGA8B, HPS4, TMEM63A, STAG3L5P, PPP1R1AP1, LLGL2, DMBX1, WASH3P, NOPCHAP1,
ATAD3B, SREBF1, LUC7L, CDK5RAP3, TROAP, TUBGCP4, ABCA7, HOXC5, LRSAM1, CHRNA3, PPRC1, DHX34, C15orf40, FOXRED1, KIAA0753, MIPOL1, RNASEH2C, GTPBP2, AKT2, WDR13, CMTM4, EXD3, ATRIP, DIDO1, HACL2
